Organism: Homo sapiens
Source: Harmonizome dataset Phosphosite Textmining Biological Term Annotations
Set type: biological term
Association: protein-biological term associations by occurrence of biological term in abstracts of publications describing phosphosite on protein
Measurement: association by text-mining

Genes (96):
MDM2, GJA1, JAK2, RPS6KB1, RPS6KA1, APC, PPP2CA, CDC25C, MAPK3, ERBB2, GPSM2, PGR, SRC, PRKDC, CCDC6, IGF2BP1, MAPK8, NANOG, H3-3B, MTOR, TCF7L2, RPS6, CTNNB1, AR, JAK1,
CHEK1, MAK, MAPKAPK5, PTK2B, PDGFRA, GRB2, AQP5, EIF4EBP1, STAT5A, MAP2K4, TP53, TNIK, ATM, FADD, PAK1, CDK1, PAK2, CCNB1, AICDA, CREB1, PXN, ITGB4, H3C1, H2AX, ESR2,
RXRA, KIT, ELK1, MAPK1, PEA15, PRKCE, TSC2, EGFR, IGF1R, BAD, CEBPB, RAD17, TWIST1, ATF2, STAT3, MYC, EEF1A1, PTK2, CHEK2, CEBPA, ATF4, EIF2AK2, PRKAA1, ACACA, PRKCD,
CAMK2A, AKT1, CDC25A, NCOA3, NUTM1, GSK3B, FYN, CDKN1B, RB1, CREBBP, H2BC3, CDK2, CIB1, PDPK1, FRS2, APOBEC3G, NBN, MAPK14, PEBP1, STAT1, EIF2S1

Gene list: carcinogenesis
